GO0003917 dna topoisomerase type i activity
Mus musculus, miEAA, miRWalk GO mature

microRNAs (1):
mmu-miR-136-5p
